Achilles tendon calcification
Homo sapiens, Human Phenotype Ontology gene annotations

Ectopic deposition of calcium salts in the Achilles tendon.

Identifier: HP:0025441
Synonyms: Calcification of the Achilles tendon
Parent terms: is a Abnormal Achilles tendon morphology

Genes with this phenotype in their diseases (2):
- KL (klotho): tumoral calcinosis, hyperphosphatemic, familial, 3 (OMIM:617994, 1/1)
- WRN (WRN RecQ like helicase): Werner syndrome (OMIM:277700, 2/2)
